Organism: Homo sapiens
Source: KEA3, BioGRID 2021 library
Content: binding partners from BioGRID

Interacting proteins (59):
- ATP1B4 (ATPase Na+/K+ transporting family member beta 4)
- BTNL8 (butyrophilin like 8)
- CDC14A (cell division cycle 14A)
- CEACAM21 (CEA cell adhesion molecule 21)
- CLNK (cytokine dependent hematopoietic cell linker)
- CTDSP2 (CTD small phosphatase 2)
- DUSP10 (dual specificity phosphatase 10)
- DUSP14 (dual specificity phosphatase 14)
- DUSP15 (dual specificity phosphatase 15)
- DUSP18 (dual specificity phosphatase 18)
- DUSP19 (dual specificity phosphatase 19)
- DUSP21 (dual specificity phosphatase 21)
- DUSP26 (dual specificity phosphatase 26)
- DUSP29 (dual specificity phosphatase 29)
- ERBB2 (erb-b2 receptor tyrosine kinase 2)
- HNRNPL (heterogeneous nuclear ribonucleoprotein L)
- HRAS (HRas proto-oncogene, GTPase)
- HSCB (HscB mitochondrial iron-sulfur cluster cochaperone)
- ILKAP (ILK associated serine/threonine phosphatase)
- KRAS (KRas proto-oncogene, GTPase)
- KRTAP1-3 (keratin associated protein 1-3)
- KRTAP10-8 (keratin associated protein 10-8)
- LAMP1 (lysosome associated membrane protein 1)
- LMBR1L (limb development membrane protein 1 like)
- MDFI (MyoD family inhibitor)
- MTMR1 (myotubularin related protein 1)
- MTMR10 (myotubularin related protein 10)
- MTMR6 (myotubularin related protein 6)
- MTMR9 (myotubularin related protein 9)
- MTUS2 (microtubule associated scaffold protein 2)
- NBPF19 (NBPF member 19)
- NOTCH2NLA (notch 2 N-terminal like A)
- NRAS (NRAS proto-oncogene, GTPase)
- NTRK1 (neurotrophic receptor tyrosine kinase 1)
- NUCLEOLIN (nucleolin multifunctional protein)
- PEBP1 (phosphatidylethanolamine binding protein 1)
- PLEKHA4 (pleckstrin homology domain containing A4)
- PPM1A (protein phosphatase, Mg2+/Mn2+ dependent 1A)
- PPM1B (protein phosphatase, Mg2+/Mn2+ dependent 1B)
- PPM1F (protein phosphatase, Mg2+/Mn2+ dependent 1F)
- PPM1G (protein phosphatase, Mg2+/Mn2+ dependent 1G)
- PPM1K (protein phosphatase, Mg2+/Mn2+ dependent 1K)
- PPP3CA (protein phosphatase 3 catalytic subunit alpha)
- PPP3CB (protein phosphatase 3 catalytic subunit beta)
- PTEN (phosphatase and tensin homolog)
- PTPN11 (protein tyrosine phosphatase non-receptor type 11)
- PTPN12 (protein tyrosine phosphatase non-receptor type 12)
- PTPN6 (protein tyrosine phosphatase non-receptor type 6)
- PTPN7 (protein tyrosine phosphatase non-receptor type 7)
- PTPRO (protein tyrosine phosphatase receptor type O)
- PTPRR (protein tyrosine phosphatase receptor type R)
- RET (ret proto-oncogene)
- RNF4 (ring finger protein 4)
- RYK (receptor like tyrosine kinase)
- STYX (serine/threonine/tyrosine interacting protein)
- TMEM17 (transmembrane protein 17)
- TPTE (transmembrane phosphatase with tensin homology)
- TPTE2 (transmembrane phosphoinositide 3-phosphatase and tensin homolog 2)
- TSHR (thyroid stimulating hormone receptor)

Kinase: PTK7 (protein tyrosine kinase 7 (inactive))
